microRNA set: Post-chaperonin tubulin folding pathway
Species: Homo sapiens
Database: miEAA, miRPathDB Reactome mature

microRNAs (5):
hsa-miR-4471, hsa-miR-877-5p, hsa-miR-8059, hsa-miR-324-5p, hsa-miR-708-5p
